molybdopterin-synthase adenylyltransferase activity
Danio rerio, Gene Ontology annotations

Catalysis of the reaction: ATP [molybdopterin-synthase sulfur-carrier protein]-Gly-Gly = diphosphate [molybdopterin-synthase sulfur-carrier protein]-Gly-Gly-AMP.

Identifier: GO:0061605
Parent terms: is a adenylyltransferase activity
Aspect: molecular function
Evidence codes: IEA electronic annotation

Genes annotated directly (1):
- mocs3 (molybdenum cofactor synthesis 3): enables, IEA
